Organism: Homo sapiens
Source: Harmonizome dataset KEGG Pathways
Set type: pathway
Association: protein-pathway associations from curated pathways
Measurement: association by literature curation

Genes (14):
MTHFD1L, GRHPR, MDH1, HAO2, MTHFD2, ACO1, MTHFD1, MDH2, HAO1, LOC441996, AFMID, ACO2, HYI, CS

Gene set: glyoxylate and dicarboxylate metabolism
Link: http://www.genome.jp/kegg/pathway/hsa/hsa00630.html
